Organism: Mus musculus
Source: miEAA, GO Annotations indirect mature

microRNAs (2):
- mmu-miR-3961
- mmu-miR-546

microRNA set: pre-snoRNP complex (GO:0070761)
